# PK59

Organism: Homo sapiens
Source: Harmonizome dataset CCLE Cell Line Gene Expression Profiles
Set type: cell line
Association: gene-cell line associations by differential expression of gene across cell lines
Measurement: gene expression by microarray

A immortal human cell line cell that has the characteristics: Human cell line derived from pancreatic cancer. TKG0492 (Deposited from Tohoku Univ.). (Cell Line Ontology, CLO_0050100)

High expression (279):
COX6B2 DDA1 ARHGEF18 ZSCAN12P1 INS HSPA6 PGLS DEDD2 DNAJB1 ZFAND2A COLGALT1 B3GNT3 SLC9A8 MRPL34 PTPRH KRT86 SIN3B ZNF460 TH LOC100505478 BPIFC INE1 ZNF557 FLNB HRH1
HSPA5 DAPK1 ZFAS1 RAB5A LOC143188 FNDC11 OSER1 SLC17A5 NR2F6 PPT2 MED10 PKD1L2 CRELD1 SMIM2-AS1 DAPK1-IT1 PTK6 LIPA WFDC2 MANF TTC17 MBNL2 HSP90B1 GALP NT5DC4 VSIG10
LGALSL PDCL2 FLACC1 MYD88 HSPH1 FCHO1 RALA NSAP11 PRAG1 LPCAT4 SLC34A3 AGAP11 CCRL2 ATG9B EML2 PPP1R15A USE1 ALOX12B GTPBP3 CEACAM1 PTPRR ZNF165 FXYD5 SAV1 TMEM43
PABPC1L TPD52L2 ABTB1 DNAJC15 PDE2A MYADM SH3KBP1 SYS1 ZNF473 DNAJC3 RALBP1 AHNAK SERINC3 KRTAP4-2 MYO9B MUC16 RPL28 MUCL3 GOLGA7B CCDC93 CBLL2 BABAM1 GHRLOS MPL SLC23A3
CREG2 MXD1 ITPRIPL2 CAPN12 LAMA5 SULF2 RGL3 NWD2 BRD4 SERTAD1 HSPA1A FAM209A CLDN23 GREB1L SARAF NFAT5 PLEKHA7 THRB C6orf15 SCEL ARHGAP27P1 MIR3936HG STMN3 CDCP1 VSIR
CPEB3 ANO8 COG3 LDLR SNHG32 MAP1S GLUD1 PEX11G DDX27 KDM1A PTGES MVB12A CALR PSAPL1 MYOF TPRG1L SLMAP HOOK2 NR1D2 SLC3A2 RIOK3 AVPI1 LTBP3 MTG2 TSNARE1
CST2 MUC4 PRSS33 KIF13B SLC29A3 CCDC186 HSPA1B MARCHF5 FHIP2A ATPSCKMT ALS2CL KCNJ14 ZNF558 SMYD1 ABHD5 OR14J1 CAPRIN2 RAB27B NALCN THBD MAP3K9 HECTD1 FLVCR2 MCOLN1 PNLDC1
MRPL18 GPR78 IGFBP6 RNF6 H19 KRT13 KLF4 ARHGEF16 ZNF317 SOAT2 DLX3 CRCT1 TFF2 CYP26A1 ITPKC RALGPS2 PNPLA6 ARFRP1 C17orf78 SLC5A5 SLC22A13 BMP1 MAOA LRRC8A CST5
ALOXE3 SLC10A1 FLJ23867 TNFSF15 ABO ZNF621 ACTN4 TSIX ARMCX4 CDA LOC100652911 GJB3 TPH1 TCP11L2 PORCN TRIM25 PRKCZ COL4A5 SEMA3B KLF3 ZNF823 TMEM139 PODXL CYSRT1 PLK3
S100A5 CST4 DAAM1 CATSPERZ DMKN CTSE TPH2 WNT7A SEMA3A ALG5 RPS19 TMEM50B TXK CNGA1 COG6 IGFL2 LAMB2 FSHR XDH HYAL1 SLC44A2 WNT11 ADGRE5 TMEM87B RHOD
FAM209B CA5B SNX9 NYAP1 SLC7A7 MYOM1 LPCAT2 FOXL1 DIO3 OSBPL3 GKN1 ADAMTS16 TMEM171 CYTH2 RAB22A VPS4B ST7L MEGF8 ZNF765 GKN2 UBR4 CFAP157 RP1L1 STRIP2 RNF39
PCDHGC5 SLC22A3 LINC00588 ZNF600

Low expression (246):
TMEM177, SFXN1, UROS, PRAM1, PEX19, C10orf88, CASP16P, IFNAR2, SNU13, RFX7, KIAA1586, C4orf54, BORCS5, HDGFL2, FGF7, MRPL55, TIPE1, C1orf21, GAPDH, ANKRD54, NDUFA9, ARHGAP19-SLIT1, CRACR2A, NAGA, SNAP47,
LOC100129361, GABPB1, CHMP6, RBM10, TPI1, ARNT, LOC100507599, ANP32E, OR2L13, PRSS50, TSNAX, GET1, CCDC77, ARMCX3, SKIC8, PROX1, PRKD3, CREB3L3, PTTG1, NUDT6, IFNW1, SNX4, TCF3, EIF4E, NELFE,
GH2, LOC100507221, GGH, MAPK8IP1, NTPCR, NFX1, SFXN4, FLYWCH2, PRCC, APTX, FBXO41, MRPL53, MRPL51, TCEAL9, OXLD1, ZFP69B, LOC100289361, SLC25A17, PTTG3P, METTL13, GBX2, PEX11B, VPS45, NNT, MTG1,
LDHB, AKAIN1, CIMIP6, RNASEH2C, VKORC1, TUT4, DEDD, NIPSNAP2, GTF2F1, TSEN15, IGLV5-45, KIF20A, SLC25A16, ANKRD17, IDH1-AS1, MPC2, RHNO1, TOMM40L, NDUFA6, ABCA8, UCK2, SCLT1, SLC25A44, SSBP2, TBCE,
TCEAL4, NOAZFP, SOX12, PYGO2, G3BP2, PIGC, HAX1, VPS28, NDUFA11, SFPQ, MAP4K2, CEP85L, DCAF6, SNAPIN, RBBP5, GRSF1, NDUFS7, CHAF1B, ENSA, TAF5L, CHD1L, NDUFB6, SAFB2, SMYD3, ANAPC10,
UBE2T, DCTN3, SSBP3, DCK, RRP15, ANKRD16, NUDT5, SELE, PHGDH, UGT2A3, CCL16, DNAI3, DUSP19, COP1, AEBP2, YY1AP1, HSCB, PI4KB, FOXR2, TMEM256, ADIPOR1, DCAKD, AKIRIN1, AMBRA1, ADH5,
ERG, KCNJ6, NARF, DCC, SERHL2, IL33, RAB3GAP2, RFX5, KIF2A, ELOA, EXOSC3, YEATS2, CCDC34, GEMIN6, MTA3, LIN54, RTCB, C2orf76, PRSS35, FAM204A, TIAL1, EXOSC9, MCMDC2, LOC100506406, DDB1,
SCFD2, NDUFB4, BCCIP, DAZAP1, MRPS14, SSX2IP, CLPP, BPNT1, FBXL7, ASB16-AS1, USP13, CD81, NDUFC1, TCEAL8, NUP133, TFB2M, FBH1, FERRY3, HCRT, SRBD1, ZNF639, LOC100507353, EXO5, TTTY14, C8orf48,
NDUFB3, TMCO1, PARPBP, RNF115, HNRNPU, LANCL1, SF3B6, SCPEP1, RAP1GDS1, COQ8A, FH, PARP1, GRM8, AGPAT1, CCNG1, IFT81, GTPBP1, TATDN3, ZIC1, ZNF764, ZFP30, PAICS, NAXE, POLR2E, LOC400940,
TENM2, PIAS3, RBM34, PSRC1, APOF, PPP3R1, NIT1, SELENOO, RAD51C, SUCLG1, MYO1H, TIFA, ABI2, MFF, LOH12CR2, POLH, TMX4, LSM6, UBAP2L, CENPA, RANBP3
